Set: GOMF_MOLECULAR_ADAPTOR_ACTIVITY
Species: Homo sapiens
Database: MSigDB 2026.2.Hs, GO molecular function
Description: molecular adaptor activity
Exact source: GO:0060090

Members (1265):
G3BP2, KLHDC3, STX1B, BARD1, SPSB3, VIM, TONSL, MICAL3, COL14A1, TRAF2, ROPN1B, ARMC5, ANKRD13D, MTMR4, SEPTIN2, MNMIP1, DET1, SH2D6, DVL2, SCIMP, CDY2A, NKD2, FAM120A, PSMD4, CAV1,
YTHDC2, SUN5, BCL2, L3MBTL2, CRADD, GNB4, AP2M1, MAPKAP1, PEX3, QTRT2, MAP2K1, DPF2, CCNT1, BET1, KLHL30, SPIN3, DEDD2, ELOC, LETMD1, TIMM29, DOK3, SNAP29, ADAP2, WDR73, ENSG00000227733,
KBTBD12, TRIM28, APBB1, HNRNPA2B1, NDC1, CDYL, LRWD1, LRRC58, GOLPH3, DTNB, CSDE1, AP1S2, FADD, FAN1, AIM2, SYNE3, TRAF1, FBXO10, OPTN, SETDB1, FIRRE, TRAT1, FLRT2, VAMP4, PRAMEF6,
CCDC38, SPRYD3, PEX6, FKBP4, TREX2, PIK3R1, TAF1L, IVNS1ABP, LPL, ERCC4, IFFO1, TASOR, CEP57, TGFBR2, NHERF1, STON1, DNAJC2, MSL2, SEC22A, ITSN2, HSPA8, CPNE7, CLEC18C, BRD4, ERCC6,
THAP7, PPP2R2D, STAT3, KHDRBS1, TRPC4AP, TYROBP, SEPTIN14, CYREN, SUV39H2, TBC1D31, PPP1R15B, SNAP25, MAP1A, EDC4, SMARCD1, KBTBD3, DYTN, NCK2, GRB2, YTHDF3, PI16, LRRC7, KLHDC2, FRS2, LIN7B,
KDM4A, DCAF13, ANK1, TRAF3IP3, ADD1, EDC3, LINC02591, GPHN, RIOK3, AMFR, KLHL3, RRAGC, R3HDML, SRSF3, STRA6, TRAF6, AP1G1, TICAM2, JADE3, FGF2, VPS29, CPT1A, KBTBD8, TSNARE1, APH1A,
SCRIB, MAVS, NIPSNAP3B, TRDN, INSC, SORBS2, DOK1, SUV39H1, DCAF7, SEPTIN11, PHF1, GNB3, AKAP5, OTUD4, RBM33, MTERF4, VTI1A, ARRB1, RAPH1, TRIM14, PSMG3, LDLRAP1, DHX16, SH2D4A, HTATSF1,
CNOT1, ANKRD13B, LTBP1, VPS41, MAP2K2, DLGAP2, PAG1, PRPF6, ING5, AP1M2, VCL, CDC50A, TP53INP1, KLHL17, TAB2, NAPG, MICALL1, ING3, ALYREF, BNIP3, CIB1, ARRDC2, RRAGD, CAPN3, MSI1,
GIGYF2, YTHDC1, RETREG3, PAQR3, DOK2, SUFU, SGTA, WIPI1, IRGM, CRISPLD2, CPLX2, GAB3, AKIRIN2, XRCC4, FBXO9, OFD1, ARHGAP26, XK, AP1S3, RHOU, SOCS7, GLIPR1L2, CAV3, CNTLN, AMBRA1,
KLHL40, MIS18A, SASH1, SURF6, IKBKG, AP3M1, VAMP7, VPS39, SPTBN4, MARK4, CGAS, PEX26, DDX3X, COL4A2, SGF29, BRCA2, CEP63, DRP2, PHAX, LBR, MBD3L2, IRAK2, BNIP1, WNK1, MLST8,
SH3RF1, CHD8, REV1, TIRAP, SYNE2, HTN1, MAPT, FBXO11, EXOC7, LIAT1, PRPF31, FYTTD1, ANKRD9, SH2D1B, E2F1, INTS6L, CHD5, ZFP36L1, MBD2, HCLS1, DLG1, SPAG9, PSEN1, KLHL41, SMAD6,
RACGAP1, ING2, RGS14, ABI1, TP53, PAQR4, IFI27L1, STK38, FBXO3, ANK2, TRIM11, KIR3DL1, STX5, FBXW4, HDGFL2, HCN2, ARRDC5, SEPTIN12, FIS1, PFDN2, CALR, ZC3H18, PIH1D1, PSMG1, HSPG2,
NMNAT2, SNAP47, CRYZL2P-SEC16B, ISCU, FBXO22, DLG4, CCDC134, MTMR3, BICD2, KLHL29, STX19, SLC9D1, NFE2L2, UBE2Z, FREY1, VPS18, MYRIP, LCP2, SEC24C, CARD9, VTI1B, LAMTOR5, TIA1, SPIN4, SQSTM1,
IRS1, TANK, DOK4, EZH1, GFI1, TAB3, GAB1, EPS15L1, CDH5, SARS1, CCIN, FBXO45, KBTBD6, DYNC1LI1, LAMTOR3, KLHL28, CPNE6, TOMM70, FUS, WDR59, KLHL24, IRAK1BP1, FBXO28, KSR1, BAIAP2,
AKAP6, INSM1, INTS4, SPOCD1, GRB14, PEX14, HTN3, NIPSNAP3A, FMR1, LINC01145, GPR161, PEX1, CDC50B, CLEC18B, ATAD2B, TCAP, PCLAF, TPX2, PDCD6, ARPC5, BAG3, BET1L, NCK1, UQCC4, PAXX,
STX1A, KLHL23, SRRT, IRS2, EEF1A1, TAPBP, HCFC1, RXRG, KRTCAP2, CSTPP1, PDZK1P1, RAB40AL, GOLGA5, IFI27, PRAMEF5, ANAPC1, SMIM26, RIPK2, ORC4, NOSTRIN, PPP1R21, SBF1, PYGO1, NDC80, AP1S1,
MBTD1, SP1, TP53INP2, YEATS4, VPS16, SYT1, SMAD7, ECPAS, OSTC, SH2B3, DNAJB2, ZMYND10, SAV1, AXIN2, PRAMEF18, TJP2, ATP1B2, RETREG1, CEP55, DOK6, GLIPR2, BBLN, H2AZ2, KLHL36, KLHL21,
MBD3L4, PRAMEF4, MORN3, RRAGA, DPPA3, NELFA, MYD88, MIMS2, SPIN1, SHISA5, PRAMEF20, TRIM17, VAPB, STATH, DTX3L, YEATS2, MYOZ3, BIN3, TTLL12, LINC03126, STING1, SUN2, PPTC7, AP4E1, BEX1,
PGLYRP2, WIPF1, SH3GLB2, HRAS, AIMP2, FBXW11, SEPTIN8, BCL3, STRN, STRIP2, TPRG1L, STX10, APBB2, GOSR1, CDK5RAP3, FEM1B, STX4, HIP1, NEFL, VPS8, VAMP2, FLRT1, SPPL2C, KLHL11, DOK5,
SOCS2, PSMG2, DAB2, PPP1R9B, ARPC5L, STXBP2, USP18, DCAF1, HNRNPC, ATG2B, SUZ12, DVL3, COX7A2L, SYNE1, PWWP2A, CARD14, MLLT10, AP4M1, NLRP12, CLNK, CAPRIN1, PRAMEF22, GABARAPL1, SMARCA5, SLC9A1,
RANBP10, SPIN2A, PGLYRP1, DAXX, ULK4, ZCWPW1, NME4, ACBD3, FRS3, ASB16, FBXO38, SPAG4, CRISP3, SELENON, NOS1AP, MLLT3, WWC2, COG3, GLYR1, CPNE3, LINC00941, CRBN, MLLT6, NPM1, SH3BGRL,
PHF14, LCP1, GNGT1, STX11, YWHAE, ADGRL3, PRAMEF17, THOC5, IRAK1, ACP3, CDYL2, GRAMD2A, RHNO1, NHERF4, TPGS2, MORC3, POLD3, NUFIP1, LAT, WARS1, PSMC6, ILK, MROH2B, TAF7, FXYD2,
ANK3, STX3, STX17, EPC1, FBXO4, CDC20, LAMTOR1, RAB40B, CDC27, ARRDC4, LALBA, CNKSR2, HSP90AA1, MBD3L2B, GOSR2, PCBP2, SEC16B, ZFP36L2, PARTICL, RBM46, ZIC1, RBX1, AKAP10, TRIM32, MNAT1,
COL19A1, CDC42SE2, ALDOB, DTL, NLRP6, PRAME, ASB7, DLG5, KCTD17, TIAL1, BAZ2A, MTF2, FBXL2, GAS6, GATAD2A, ING1, SEC16A, UHRF1, COX7A1, DCAF12, HSH2D, EPS15, ANKRD13A, CRISP1, PRRC2B,
NLRP3, HELLS, ZC3HAV1, TTC1, ZNF618, ERCC2, CAB39, WDR6, DGCR8, PALM, NUBP1, WDR5, LRRK2, SUN3, HAX1, SYN1, RAD54B, SDCBP, A1CF, DDX20, DLGAP1, JADE2, KLF12, PACSIN2, PRAMEF26,
CDY1, C1QBP, WWC1, COL4A4, VPS11, ZW10, CD3G, BRPF3, ABI3, SNTA1, JCHAIN, SEPTIN7, CHCHD3, CHIC2, ELAVL3, PRAMEF12, SH3BGR, MSL1, PPP1R15A, ELOF1, CHPF, GLIPR1, RICTOR, DUSP19, FBXO48,
HMGA1, KLHDC1, UHRF2, ZDHHC11, SH3GLB1, LRRC49, CEP57L1, VAMP8, PPP1R3C, STRIP1, TULP3, CCNF, LRRC4C, PDZK1, ZNF432, FAM81A, SHANK2, GNB5, RAD50, STXBP1, LAMP2, CD247, YTHDF1, DTNA, CDKN1B,
CDCA2, PRAMEF1, PLS3, MDC1, NCBP1, CDY2B, APBB1IP, JADE1, ATP1B3, IQSEC2, ZAR1, NMNAT1, GPR179, CRK, SH2D2A, ZNF598, ENC1, CAV2, SNAPIN, SLMAP, FSCN3, MCUR1, KLHL4, EMILIN1, PEF1,
GID8, NCAPD3, AP2S1, VPS35, COLQ, PRRC2A, TOP1, MT-TS1, IQGAP1, VAMP1, TMEM70, RIMBP2, HPF1, MBD3, FBXO42, SUN1, SGTB, UVSSA, YKT6, FGA, HYDIN2, TRAF5, IGF2BP1, SEPTIN4, LOX,
NMI, MSL3, TNRC18, TRABD, KLHL9, RAB40C, FZR1, ICE1, ZMYND11, H1-2, EIF4G1, ATG14, GAN, CD53, COL1A2, NMD3, TDRD3, MAD2L2, STX6, ANAPC7, GRIP1, KCTD13, DCTN2, FBXO46, ARRDC3,
STX2, CBX3, RAPSN, MOB4, SH3GL3, PPP4R2, SH2D1A, FITM1, MAPK8IP1, ZMYND8, DDX6, FBXO24, IFNAR1, CHD1, FAM120A2P, PTPN11, PLCB3, RBPMS, MKI67, EIF3B, GRB7, PRDX4, GAS2L1, BECN2, ATP1B1,
NHERF2, USP15, FAAP20, LRRC75A, CBX4, TMED8, CNP, AR, KCTD10, NUP153, DRAXIN, CSNK2B, CACYBP, KANK1, PDZD11, DOK7, RC3H2, GAS2L2, HOMER1, PRR3, RAD52, DNTTIP1, GORAB, SEPTIN1, VAMP3,
SOCS6, CBX2, BTRC, ARRDC1, IRS4, NAPB, RAB11FIP3, MECP2, SORBS1, KGD4, COL8A2, GMEB1, BLOC1S6, DDRGK1, PHF13, PRNP, CDC23, H2AX, CNKSR3, ZFYVE27, UBL7, KLHL38, PATL2, SHARPIN, FBXW7,
SH2D7, ECSIT, NUP98, LAMTOR2, MAD1L1, VCP, SPIN2B, SNX31, L3MBTL1, YBX1, ASB18, PCM1, GCN1, SNX17, FBXW8, TMEM81, KLHL15, KBTBD7, BBS4, POLDIP2, ITGA2B, TRIM6, MMS19, EPB41L3, FBXO44,
PRAMEF14, SPATA2, BRD9, SLA2, SEPTIN6, AIFM1, COX7A2P2, IFNAR2, CNKSR1, ING4, ZFP36, TUT1, UBQLN2, ASB15, SEPTIN10, KLHL22, MBD1, ATRX, ATG2A, MYOZ2, DLGAP4, PEX5, MIDN, AP2A2, EPC2,
TAB1, BRD7, NBN, ALKBH5, AP1G2, FCRL2, MBD3L3, USE1, AP2A1, BCL10, CIDEB, NIPSNAP1, PRAMEF7, MSL3B, PRAMEF8, CTCF, PRAMEF25, BFAR, PRAMEF33, NME3, SORBS3, PHF19, CDC16, AAAS, CPNE1,
RPTOR, RAG2, EMP2, IPPK, DISC1, CARD11, FBXO39, KMT2E, LDLR, TARDBP, SLC35D3, IQCB1, SEL1L, PDE4DIP, GGA3, KLHL26, RAD17, WWC3, CEP112, DDB1, RC3H1, MBD3L1, TAF1, CD19, PRAMEF10,
EME2, GAB4, CBX8, MBD3L5, BECN1, RETREG2, ZNRD2, SHANK3, GIT1, TMA16, SPATA18, RB1CC1, CD2AP, STX7, SMDT1, ST13, CHD1L, WDR45, RANBP9, LIN7C, SH3BGRL2, GLIPR1L1, AFAP1, STEEP1, RACK1,
SNAP23, FBXL17, FKBP5, GOLPH3L, MORC4, VPS33A, SH2D4B, SAYSD1, PRAMEF13, NAPA, MEN1, FXR1, AMER3, KLHL25, PRAMEF11, STX8, KLHDC10, NIPSNAP2, PHIP, PPP2R2A, SHANK1, SOS1, ADRM1, PDZD8, TXNIP,
CRISPLD1, TCHH, UBR4, GNB2, FLRT3, STX12, DAB2IP, OBSL1, ARPC4, AKAP13, KLHL5, SEC22B, GRB10, ACAD9, SOD3, CEP152, GNB1, RPA1, AP1M1, TPGS1, NLRP4, NEFH, PPP1R10, FEM1C, PI15,
IFI6, PATL1, FNTA, SARM1, SHB, PHF8, MAGI2, NOLC1, KLHL6, AP2B1, BAG6, G3BP1, BRPF1, STRN4, CARD10, CDY1B, KLHL2, CASC11, TASOR2, COL11A1, PLS1, HERPUD1, ASB1, DBNL, BRCA1,
SAMD14, ALG14, LYRM4, ELAVL2, ARRB2, STON2, HOMER2, PPP2R3A, STUB1, TNRC6A, SKP1, QKI, SERINC1, DMD, KEAP1, RNF169, PRAMEF2, PPP1R9A, SIT1, KISS1R, SART3, UBXN8, AGER, MLPH, ZCWPW2,
NCAPG2, SH3D19, KLHL12, CARD8, ABI2, DNMT1, RUFY1, FITM2, CXXC1, GET1, SAGE1, MAPK8IP2, PTENP1-AS, SEPTIN3, KLHL32, VAPA, CD3E, APPBP2, MYH9, TICAM1, LZTR1, STRN3, KLHL20, ATG16L1, PYCARD,
MEG3, RBM47, MSH6, PRAMEF15, MAPRE2, IPP, PAK4, IFI27L2, STAP2, TRIM24, ERG28, MYOZ1, RAB40A, INTS6, AMER1, STX18, FBXL21P, FSCN2, LGALS3, DAB1, DZIP1, LAMTOR4, PABPN1, TNFAIP1, STAP1,
HDAC4, THUMPD1, TOLLIP, PEX5L, BAIAP2L1, DPM3, PRAMEF19, EGFLAM, TRIM55, UTRN, SIKE1, MPHOSPH8, SH3GL1, AXIN1, PLIN1, FSCN1, BICD1, TCOF1, KSR2, KBTBD2, KLHL1, NCSTN, VBP1, KLHL35, COMMD1,
EHD3, SPSB1, BAIAP2L2, TRIM5, PARD6A, REPS2, PKP2, HCST, TP53BP1, CBX1, MYO1F, LIN7A, IGF2BP3, ITSN1, EHD2, RANBP2, AMER2, WNK3, KLHL7, TRIM22, AHDC1, PHF2, STX16, CEP97, BLNK,
ACTR1A, FEM1A, FBXO32, SH2B2, ZSWIM8, HIP1R, EHD1, PRAMEF9, HLTF, FRMD4A, SH3GL2, ELAVL1, FAF2, RAPGEF4, GAB2, ADD2, EHD4, PCNT, TRAF3, NFATC2, PRDM16, SH3KBP1, WDR45B, BRD2, NLRP1,
SEPTIN5, LINC01783, RAB3A, MAPK8IP3, TOPBP1, HGS, APBB3, CRKL, RIPK1, FBXO7, FBXO31, BRD1, KIF12, DDX4, ELAVL4, CBX5, SHC1, SNX27, REPS1, DLGAP3, FBXL3, RHOBTB2, MAGI3, VHL, GRAPL,
AP3M2, COX7A2, CRISP2, CACHD1, SH2B1, JUP, BANK1, FBXL8, PRAMEF27, IGF2BP2, ACTR1B, RRP8, SKP2, FBXL6, SAGE2P, LIN28A, PCMTD1, CHPF2, KLHL18, UIMC1, RUVBL2, WIPI2, BRD3, TRADD, ASB11,
ERCC8, KLHL13, SPSB4, JARID2, BRDT, CIDEC, AKAP9, TNF, DEUP1, PML, ARF6, FBXL12, ASB9, NF2, SPSB2, TELO2, WDR77, PLAA, ERLEC1, KLHL8, TAX1BP1, COL11A2, NUP62, YTHDF2, SEPTIN9,
APH1B, NEAT1, SLC4A1, FBXL19, PWP1, RB1, IRGQ, MPP7, FBXL4, CLEC18A, SPACA6, TRAF4, IPCEF1, KLHL10, TAF3
